# Regulation of Protein Modification Process (GO:0031399)

Organism: Homo sapiens
Source: Enrichr library GO Biological Process 2026
Set type: genes annotated to a Gene Ontology biological process
Resource: http://www.geneontology.org/

Genes (24):
NDUFS4, PHIP, CORO1C, CADM4, PPIB, HHATL, RB1CC1, CCAR2, ATG101, GOLGA2, FER, NOP53, KDM4D, SESN2, RABL3, ABCA2, PLXNB2, ATG13, ULK1, LYN, STAT2, HSPB1, FN1, ATG7
